# mmu-miR-101c

Organism: Mus musculus
Source: DIANA-TarBase v9

Targets supported by HITS-CLIP (122):
Gclc, Cfap45, Epha2, Ythdf3, Gata4, Setd2, Rnf139, Cyp2d9, Actr1b, Spns1, Gys2, Ccdc181, Myo18a, Fhip2a, Slmap, Psmd12, Crebbp, Nrm, Zfc3h1, Kdm2a, Rab32, Lrp1, Myrf, Zbtb39, Cltc,
Tstd1, Tpm4, Mmut, Tfdp2, Ptpa, Ints3, Htt, Nop9, Cpeb2, Uba1, Rnf144b, Rnmt, Kpna1, Sec16b, Efcab14, Fbxw7, Gckr, Ubn2, Dpys, Ss18, Arid5b, Rmnd5b, Ap3d1, Sord, Tnrc6b,
Junb, Ppp2r5d, Abhd17b, Kmt2d, Atp6ap2, Usp33, Dmtf1, Nr2f6, Cd82, Hc, Dlgap4, Pdp2, Tsc22d3, Cemip2, Ripk1, Mllt6, Tmem135, Lamp1, Acsl1, Iqgap2, Pigr, Csnk1a1, Smg1, Mapre1, Gfpt1,
Wipi2, Rnf38, Aadac, Eif4a2, Arl8b, Ubr2, Vtn, Tapt1, Slc30a7, Fbxo21, Ugt2a3, Prr12, Elp1, Polr2a, Fam50a, Myo10, Atp5f1b, Pds5a, Nek7, Scyl2, Ttbk1, Gns, Dusp3, Smim10l1, Mrtfb,
Pfn1, Fos, Selenoi, Aspg, Wbp1l, Bmpr2, Pex13, Dmxl2, Cyp3a25, Atrx, Frmd8, Ctnna1, Atad2b, Ocln, Slc25a46, Nucb2, Cnot1, Slc26a1, Ctnnd1, Ptprf, Hspa5, Abcb8
